# MP:0001770 abnormal iron level

Organism: Mus musculus
Source: Enrichr library MGI Mammalian Phenotype 2017
Set type: genes associated with a phenotype

Genes (15):
Ireb2 Tmprss6 Hmox2 Hamp Il10 Gata1 Alas2 Cp Hbb Abcb10 Prkag1 Fbxl5 Nfe2l2 Hfe Hjv
